Gene list: slc39a14
Species: Homo sapiens
Database: Harmonizome dataset GeneRIF Biological Term Annotations
Description: solute carrier family 39 (zinc transporter), member 14. Zinc is an essential cofactor for hundreds of enzymes. It is involved in protein, nucleic acid, carbohydrate, and lipid metabolism, as well as in the control of gene transcription, growth, development, and differentiation. SLC39A14 belongs to a subfamily of proteins that show structural characteristics of zinc transporters (Taylor and Nicholson, 2003 [PubMed 12659941]).[supplied by OMIM, Mar 2008] (NCBI Entrez Gene Database, 23516)
Set type: biological term
Association: gene-biological term associations from literature-supported statements describing functions of genes
Measurement: association by literature curation

Genes (2):
- SLC39A14 (solute carrier family 39 member 14)
- SLC39A8 (solute carrier family 39 member 8)
